Compound: CILADOPA
Species: Homo sapiens
Database: Probes & Drugs

Targets (4):
- DRD2 (dopamine receptor D2): biochemical pActivity 5.66
- ADRA1B (adrenoceptor alpha 1B): biochemical pActivity 5.96
- ADRA1D (adrenoceptor alpha 1D): biochemical pActivity 5.96
- ADRA1A (adrenoceptor alpha 1A): biochemical pActivity 5.96
